Organism: Homo sapiens
Source: Harmonizome dataset GeneRIF Biological Term Annotations
Set type: biological term
Association: gene-biological term associations from literature-supported statements describing functions of genes
Measurement: association by literature curation

Genes (48):
- ADD1 (adducin 1)
- AKT1 (AKT serine/threonine kinase 1)
- AQP1 (aquaporin 1 (Colton blood group))
- ATP1A1 (ATPase Na+/K+ transporting subunit alpha 1)
- CASR (calcium sensing receptor)
- CUBN (cubilin)
- CUL3 (cullin 3)
- EDN1 (endothelin 1)
- EGFR (epidermal growth factor receptor)
- FABP6 (fatty acid binding protein 6)
- FGF23 (fibroblast growth factor 23)
- FKBP4 (FKBP prolyl isomerase 4)
- GCGR (glucagon receptor)
- INS (insulin)
- KLHL3 (kelch like family member 3)
- KLK1 (kallikrein 1)
- NHERF1 (NHERF family PDZ scaffold protein 1)
- NR3C2 (nuclear receptor subfamily 3 group C member 2)
- PHEX (phosphate regulating endopeptidase X-linked)
- PPARG (peroxisome proliferator activated receptor gamma)
- PRKG1 (protein kinase cGMP-dependent 1)
- SCNN1G (sodium channel epithelial 1 subunit gamma)
- SLC12A3 (solute carrier family 12 member 3)
- SLC15A2 (solute carrier family 15 member 2)
- SLC22A11 (solute carrier family 22 member 11)
- SLC28A3 (solute carrier family 28 member 3)
- SLC29A1 (solute carrier family 29 member 1 (Augustine blood group))
- SLC29A2 (solute carrier family 29 member 2)
- SLC29A4 (solute carrier family 29 member 4)
- SLC2A9 (solute carrier family 2 member 9)
- SLC34A1 (solute carrier family 34 member 1)
- SLC3A1 (solute carrier family 3 member 1)
- SLC51A (solute carrier family 51 member A)
- SLC51B (SLC51 subunit beta)
- SLC5A1 (solute carrier family 5 member 1)
- SLC5A2 (solute carrier family 5 member 2)
- SLC5A9 (solute carrier family 5 member 9)
- SLC6A19 (solute carrier family 6 member 19)
- SLC7A10 (solute carrier family 7 member 10)
- SLC7A9 (solute carrier family 7 member 9)
- SLC9A3 (solute carrier family 9 member A3)
- SOST (sclerostin)
- TRPM6 (transient receptor potential cation channel subfamily M member 6)
- TRPV5 (transient receptor potential cation channel subfamily V member 5)
- UMOD (uromodulin)
- WNK1 (WNK lysine deficient protein kinase 1)
- WNK4 (WNK lysine deficient protein kinase 4)
- ZBTB16 (zinc finger and BTB domain containing 16)

Set: reabsorption
